PPP2R5D
Homo sapiens, miEAA, miRTarBase mature

microRNAs (31):
hsa-miR-1184 hsa-miR-1205 hsa-miR-1297 hsa-miR-17-3p hsa-miR-185-5p hsa-miR-1909-3p hsa-miR-1914-5p hsa-miR-26a-5p hsa-miR-26b-5p hsa-miR-3158-5p hsa-miR-3175 hsa-miR-371b-3p hsa-miR-3977 hsa-miR-4306 hsa-miR-4465 hsa-miR-4644 hsa-miR-4779 hsa-miR-6132 hsa-miR-615-3p hsa-miR-619-3p hsa-miR-6510-5p hsa-miR-6513-3p hsa-miR-6722-3p hsa-miR-6729-3p hsa-miR-6731-5p
hsa-miR-6752-3p hsa-miR-6758-5p hsa-miR-6836-5p hsa-miR-6856-5p hsa-miR-7851-3p hsa-miR-8085
